# abnormal myelopoiesis

Organism: Mus musculus
Source: Mouse Genome Informatics, Mammalian Phenotype annotations of single-gene genotypes

anomaly in the process of, or atypical formation of myeloid cells from the pluripotent hematopoietic stem cells in the bone marrow from myeloid stem cells, including the production of leukocytes in blood, such as monocytes and granulocytes and precursor cells for macrophage and dendritic cells found in the lymphoid tissue

Genes whose perturbation gives this phenotype (47):
- Aire (autoimmune regulator): Aire<tm1Pltn>/Aire<tm1Pltn> PMID:16709926
- Alox15 (arachidonate 15-lipoxygenase): Alox15<tm1Fun>/Alox15<tm1Fun> PMID:17043146
- Ank1 (ankyrin 1, erythroid): Ank1<M1Wlst>/Ank1<M1Wlst> PMID:21193012
- Asxl1 (ASXL transcriptional regulator 1): Asxl1<tm1.1Mjxu>/Asxl1<+> PMID:24255920
- Cbfa2t3 (CBFA2/RUNX1 translocation partner 3): Cbfa2t3<tm1.1Swh>/Cbfa2t3<tm1.1Swh> PMID:18710942
- Cebpa (CCAAT/enhancer binding protein alpha): Cebpa<tm2Btp>/Cebpa<tm2Btp> PMID:22715416
- Cebpe (CCAAT/enhancer binding protein epsilon): Cebpe<tm1Kgx>/Cebpe<tm1Kgx> PMID:9371821
- Chordc1 (cysteine and histidine rich domain containing 1): Chordc1<tm1Mbra>/Chordc1<+> PMID:25678499
- Ctsg (cathepsin G): Ctsg<tm2.1(PML/RARA)Ley>/Ctsg<+> PMID:12750176
- Cux1 (cut-like homeobox 1): Cux1<tm1Rhsc>/Cux1<tm1Rhsc> PMID:11739170
- Cxcr2 (C-X-C motif chemokine receptor 2): Cxcr2<tm1Mwm>/Cxcr2<tm1Mwm> PMID:8036519; Cxcr2<tm1Mwm>/Cxcr2<tm1Mwm> PMID:16094689
- Fes (Fes proto-oncogene, tyrosine kinase): Fes<tm2Pag>/Fes<tm2Pag> PMID:11909942
- Flt3 (FMS-like tyrosine kinase 3): Flt3<tm2.1Dosm>/Flt3<+> PMID:24255108
- Gata1 (GATA binding protein 1): Gata1<Plt13>/Gata1<+> PMID:16966598
- Gfi1 (growth factor independent 1 transcription repressor): Gfi1<tm1Tmo>/Gfi1<tm1Tmo> PMID:11810106; Gfi1<Gen>/Gfi1<+> PMID:22393124
- Id1 (inhibitor of DNA binding 1, HLH protein): Id1<tm1Zhu>/Id1<tm1Zhu> PMID:19956687
- Ikzf1 (IKAROS family zinc finger 1): Ikzf1<plstc>/Ikzf1<plstc> PMID:12871645
- Il10 (interleukin 10): Il10<tm1Cgn>/Il10<tm1Cgn> PMID:8402911
- Il2rg (interleukin 2 receptor, gamma chain): Il2rg<tm1Sug>/Y PMID:8562967
- Inpp5d (inositol polyphosphate-5-phosphatase D): Inpp5d<tm1Rkh>/Inpp5d<tm1Rkh> PMID:15831701
- Irf8 (interferon regulatory factor 8): Irf8<myls>/Irf8<myls> PMID:15781580
- Jak3 (Janus kinase 3): Jak3<tm1Ljb>/Jak3<tm1Ljb> PMID:10419884
- Kat6a (K(lysine) acetyltransferase 6A): Kat6a<tm1Iki>/Kat6a<tm1Iki> PMID:16702405
- Kmt2a (lysine (K)-specific methyltransferase 2A): Kmt2a<tm1Clgr>/Kmt2a<+> PMID:16981007
- Lcn2 (lipocalin 2): Lcn2<tm1Mrgr>/Lcn2<tm1Mrgr> PMID:21507940
- Lyn (Lyn proto-oncogene, Src family tyrosine kinase): Lyn<mld4>/Lyn<mld4> PMID:19201855; Lyn<tm1Ard>/Lyn<tm1Ard> PMID:19201855
- Morrbid (myeloid RNA regulator of BCL2L11 induced cell death): Morrbid<em1Flv>/Morrbid<em1Flv> PMID:27525555
- Mzf1 (myeloid zinc finger 1): Mzf1<tm1Ppp>/Mzf1<tm1Ppp> PMID:11445537
- Nfkbia (nuclear factor of kappa light polypeptide gene enhancer in B cells inhibitor, alpha): Nfkbia<tm1Stw>/Nfkbia<tm1Stw> PMID:8628301
- Pdcd1 (programmed cell death 1): Pdcd1<tm1Hon>/Pdcd1<tm1Hon> PMID:9796923
- Pias4 (protein inhibitor of activated STAT 4): Pias4<tm1Rug>/Pias4<tm1Rug> PMID:15528356
- Plscr1 (phospholipid scramblase 1): Plscr1<tm1Lex>/Plscr1<tm1Lex> PMID:12010804
- Pml (promyelocytic leukemia): Pml<tm1Ppp>/Pml<tm1Ppp> PMID:9488655
- Pnp (purine-nucleoside phosphorylase): Pnp<tm1Cmr>/Pnp<tm1Cmr> PMID:10859343
- Rb1 (RB transcriptional corepressor 1): Rb1<tm1Mlh>/Rb1<tm1Mlh> PMID:1406937; Rb1<tm2Mlh>/Rb1<tm2Mlh> PMID:1406937
- Runx1 (runt related transcription factor 1): Runx1<tm1(RUNX1/EVI1)Kmit>/Runx1<+> PMID:15914564
- Samd9l (sterile alpha motif domain containing 9-like): Samd9l<tm1Homy>/Samd9l<tm1Homy> PMID:24029230; Samd9l<tm1Homy>/Samd9l<+> PMID:24029230
- Slc19a2 (solute carrier family 19 (thiamine transporter), member 2): Slc19a2<tm1Gelb>/Slc19a2<tm1Gelb> PMID:12393806
- Slc37a4 (solute carrier family 37 (glucose-6-phosphate transporter), member 4): Slc37a4<tm1Jyc>/Slc37a4<tm1Jyc> PMID:12925567
- Smap1 (small ArfGAP 1): Smap1<tm1.1Sata>/Smap1<tm1.1Sata> PMID:23434593
- Spi1 (Spi-1 proto-oncogene): Spi1<tm1Rpd>/Spi1<tm1Rpd> PMID:17588474
- St6gal1 (beta galactoside alpha 2,6 sialyltransferase 1): St6gal1<tm1Jlau>/St6gal1<tm1Jlau> PMID:16849643
- Tet2 (tet methylcytosine dioxygenase 2): Tet2<tm1.2Rao>/Tet2<tm1.2Rao> PMID:21873190
- Tnf (tumor necrosis factor): Tnf<tm2Gkl>/Tnf<+> PMID:12486099
- Tyrobp (TYRO protein tyrosine kinase binding protein): Tyrobp<tm1.1Viv>/Tyrobp<tm1.1Viv> PMID:15632019
- Vtcn1 (V-set domain containing T cell activation inhibitor 1): Vtcn1<tm1Lpc>/Vtcn1<tm1Lpc> PMID:19109567
- Wdr1 (WD repeat domain 1): Wdr1<rede>/Wdr1<rede> PMID:17515402

Further genes annotated to more specific terms (73):
Rac2 Sh2b3 Cbl Tcim Mecom Sin3b Ptpn11 Pla2g3 Lbr Gt(ROSA)26Sor Csf3r Pik3c2a Tpsab1 Ppm1d Senp1 Gab2 Git2 Abcg1 Cbfb Pla2g4a Itgb2 Myh9 Btk Mir223 Nras
Ly6a Ndst2 Hmga1 Chrnb2 Csf3 Il10rb Bnip3l Hprt1 Hhex Pgm3 Ptprc S1pr4 Scmh1 Il6st Cxcl12 Mir146 M7321Wlst Plek2 Stim1 Il17ra Npm1 Flt3l Cxcr4 Tpsb2 Sod2
Adam17 Kmt2e Stat5a M7325Wlst Il13ra1 C1galt1 Prkdc M7324Wlst Slc29a3 Mirc11 Il3 Dcc Mmp9 Nlk Relb Tinf2 Mcemp1 Tnfaip3 Plcd1 Bach2 Nfkb1 Siglecf Fbxo4

Identifier: MP:0001601
Synonyms: abnormal myeloid cell differentiation; myelopoiesis abnormalities
Parent terms: is a abnormal leukopoiesis
Child terms with annotated genes: abnormal thrombopoiesis (14); impaired myelopoiesis (13); failure of myelopoiesis (3); abnormal granulocyte differentiation (36); abnormal monocyte differentiation (8); myeloid hyperplasia (34)
